positive regulation of erythrocyte differentiation
Rattus norvegicus, Gene Ontology annotations

Any process that activates or increases the frequency, rate or extent of erythrocyte differentiation.

Identifier: GO:0045648
Synonyms: positive regulation of RBC differentiation; positive regulation of red blood cell differentiation; up regulation of erythrocyte differentiation; up-regulation of erythrocyte differentiation; upregulation of erythrocyte differentiation
Parent terms: is a positive regulation of myeloid cell differentiation; is a regulation of erythrocyte differentiation
Regulates: positively regulates erythrocyte differentiation
Aspect: biological process
Evidence codes: IDA direct assay; IEA electronic annotation; ISO sequence orthology; ISS sequence or structural similarity

Genes annotated directly (5):
- Prmt1 (protein arginine methyltransferase 1): involved in, IDA PMID:23483889; ISO
- Mapk14 (mitogen activated protein kinase 14): acts upstream of or within, ISO | involved in, ISO
- Ankrd54 (ankyrin repeat domain 54): acts upstream of or within, ISO | involved in, ISS
- Stat3 (signal transducer and activator of transcription 3): involved in, ISS; IEA; ISO
- Inhba (inhibin subunit beta A): involved in, ISS; IEA; ISO

Genes annotated directly: involved in, ISO (17):
- Abcb10 (ATP binding cassette subfamily B member 10)
- Acvr1b (activin A receptor type 1B)
- Acvr2a (activin A receptor type 2A)
- Hmgb2 (high mobility group box 2)
- Hmgb2l1 (high mobility group box 2-like 1)
- Hmgb2l2 (high mobility group box 2 like 2)
- Hspa1a (heat shock protein family A (Hsp70) member 1A)
- Hspa1b (heat shock protein family A (Hsp70) member 1B)
- Isg15 (ISG15 ubiquitin-like modifier)
- Kdm1a (lysine demethylase 1A)
- Mims2 (mitochondrial inner membrane scaffold 2)
- Mir221 (microRNA 221)
- Mir222 (microRNA 222)
- Nckap1l (NCK associated protein 1 like)
- Stat1 (signal transducer and activator of transcription 1)
- Stat4 (signal transducer and activator of transcription 4)
- Tal1 (TAL bHLH transcription factor 1, erythroid differentiation factor)

Genes annotated directly: involved in, IEA; ISO (4):
Brd1 Med1 Prkdc Gata1

Genes annotated directly: acts upstream of or within, ISO (6):
- Foxo3 (forkhead box O3)
- Gata2 (GATA binding protein 2)
- Hif1a (hypoxia inducible factor 1 subunit alpha)
- Id2 (inhibitor of DNA binding 2)
- Inpp5d (inositol polyphosphate-5-phosphatase D)
- Smap1 (small ArfGAP 1)

Genes annotated directly: involved in, ISS; ISO (4):
Glul, Kat7, Stat5b, Ets1

Shown not to apply (1):
- Mapk11 (mitogen-activated protein kinase 11): involved in, ISO
